# Retinol Metabolism

Organism: Mus musculus
Source: SMPDB, Enrichment Map gene sets
Note: members projected from human orthologs

Genes (31):
Aldh1a1, Aldh1a2, Awat1, Bco1, Cyp26a1, Cyp2a5, Cyp2b10, Cyp3a13, Cyp3a16, Cyp3a57, Dgat1, Dhrs3, Dhrs4, Dhrs9, Dnajb11, Erp29, Hspa5, Hyou1, Lrat, Pdia2, Pdia4, Pdia6, Ppib, Rdh11, Rdh12,
Rdh16f2, Rdh8, Retsat, Rpe65, Sdf2l1, Ugt1a1

Identifier: SMP0000074
